GO term: determination of affect
Species: Sus scrofa
Database: Gene Ontology annotations
Description: Any process in which an emotional response is associated with a particular sensory stimulation.
Identifier: GO:0050894
Parent terms: is a sensory processing
Aspect: biological process
Evidence codes: IEA electronic annotation

Genes annotated directly (1):
- SHANK1 (SH3 and multiple ankyrin repeat domains 1): involved in, IEA
